Disease: muscular dystrophy-dystroglycanopathy
Species: Homo sapiens
Database: Alliance of Genome Resources disease annotations
Description: A congenital muscular dystrophy characterized by muscular dystrophy resulting from defective glycosylation of dystroglycan.
Identifier: DOID:0112374
Synonyms: CMD due to dystroglycanopathy; congenital muscular dystrophy due to dystroglycanopathy; MDDG
Parent terms: is a congenital muscular dystrophy
Child terms with annotated genes: autosomal recessive limb-girdle muscular dystrophy type 2P (1); congenital muscular dystrophy-dystroglycanopathy type A (14); muscular dystrophy-dystroglycanopathy type B (11); muscular dystrophy-dystroglycanopathy type C12 (1); muscular dystrophy-dystroglycanopathy type C8 (1)
Evidence codes: IAGP association of genotype and phenotype; IEA electronic annotation

Associated genes (4):
- DAG1 (dystroglycan 1): implicated via orthology, IEA based on Dg (Dme)
- GMPPB (GDP-mannose pyrophosphorylase B): implicated, IAGP PMID:26310427
- POMT1 (protein O-mannosyltransferase 1): implicated via orthology, IEA based on pomt1 (Dre), rt (Dme)
- POMT2 (protein O-mannosyltransferase 2): implicated via orthology, IEA based on tw (Dme)

Further genes annotated to more specific terms (12):
- B4GAT1 (beta-1,4-glucuronyltransferase 1)
- RXYLT1 (ribitol xylosyltransferase 1)
- POMGNT2 (protein O-linked mannose N-acetylglucosaminyltransferase 2 (beta 1,4-))
- POMGNT1 (protein O-linked mannose N-acetylglucosaminyltransferase 1 (beta 1,2-))
- DPM3 (dolichyl-phosphate mannosyltransferase subunit 3, regulatory)
- CRPPA (CDP-L-ribitol pyrophosphorylase A)
- FKTN (fukutin)
- FKRP (fukutin related protein)
- LARGE1 (LARGE xylosyl- and glucuronyltransferase 1)
- POMK (protein O-mannose kinase)
- B3GALNT2 (beta-1,3-N-acetylgalactosaminyltransferase 2)
- INPP5K (inositol polyphosphate-5-phosphatase K)
